Gene set: regulation of transcription elongation from rna polymerase ii promoter
Species: Homo sapiens
Database: Harmonizome dataset GO Biological Process Annotations
Description: Any process that modulates the frequency, rate or extent of transcription elongation, the extension of an RNA molecule after transcription initiation and promoter clearance by the addition of ribonucleotides, catalyzed by RNA polymerase II. (Gene Ontology, GO_0034243)
Link: http://amigo.geneontology.org/amigo/term/GO:0034243
Set type: biological process
Association: gene-biological process associations from curated gene annotations
Measurement: association by literature curation

Genes (24):
PAF1, RNF168, MAP2K1, EAPP, SUPT6H, CTR9, SUPT4H1, NELFE, BRD4, EZH2, SKIC8, RTF1, LEO1, NELFA, RECQL5, ELL, ELOC, AXIN1, GTF2F1, SHH, DAB2, RNF8, ZMYND11, CDC73
